# Viral Carcinogenesis

Organism: Homo sapiens
Source: DisGeNET, all sources
Class: Neoplastic Process

Score below 0.1, mostly text-mined (7):
EZH2, FOLR1, TP53, TNFRSF10A, PRPF31, TIGAR, RNU12

UMLS: C0597645
